# SIBDL

Organism: Caenorhabditis elegans
Source: WormBase anatomy annotations

Receives a few synapses in the ring, has a posteriorly directed process that runs sublaterally

Genes expressed here (30):
- acr-15 (Acetylcholine receptor subunit alpha-type acr-15): WBPaper00028761 | enriched, WBPaper00065841
- acr-16 (Acetylcholine receptor subunit alpha-type acr-16): WBPaper00028761 | enriched, WBPaper00065841
- ceh-24 (Homeobox protein ceh-24): WBPaper00003015; WBPaper00050847; WBPaper00052967; 2 more | enriched, WBPaper00061340; WBPaper00065841
- ceh-48 (One cut domain family member): WBPaper00060123 | enriched, WBPaper00061340
- ceh-89 (Homeodomain-only protein): WBPaper00060123 | enriched, WBPaper00061340
- cho-1 (High-affinity choline transporter 1): WBPaper00049020; WBPaper00060815 | enriched, WBPaper00065841
- dma-1 (LRRCT domain-containing protein): enriched, WBPaper00061340; WBPaper00065841 | uncertain, WBPaper00040470
- dop-2 (Dopamine receptor 2): WBPaper00006180; WBPaper00060815
- fax-1 (Nuclear hormone receptor family member fax-1): WBPaper00026828 | enriched, WBPaper00061340; WBPaper00065841
- glr-4 (GLutamate Receptor family (AMPA)): WBPaper00004567; WBPaper00060815 | enriched, WBPaper00065841
- glr-5 (GLutamate Receptor family (AMPA)): WBPaper00004567 | enriched, WBPaper00061340; WBPaper00065841
- grk-2 (G protein-coupled receptor kinase 2): WBPaper00053144
- inx-12 (Innexin-12): WBPaper00034741
- inx-9 (Innexin): WBPaper00034741
- lim-4 (LIM/homeobox protein lim-4): WBPaper00060123 | enriched, WBPaper00061340; WBPaper00065841
- lin-41 (Protein lin-41): WBPaper00061922
- nmr-1 (LITAF domain-containing protein): WBPaper00060815 | enriched, WBPaper00065841
- rig-6 (Contactin rig-6): WBPaper00033047 | enriched, WBPaper00061340
- sax-3 (Protein sax-3): WBPaper00002997; WBPaper00060815
- ser-2 (G-protein coupled receptors family 1 profile domain-containing protein;Tyramine receptor Ser-2): WBPaper00060815
- syg-1 (Ig-like domain-containing protein;Synaptogenesis protein syg-1): WBPaper00033047 | enriched, WBPaper00061340
- tmc-1 (Transmembrane channel-like protein 1): WBPaper00046467 | enriched, WBPaper00061340; WBPaper00065841
- unc-17 (Vesicular acetylcholine transporter unc-17): WBPaper00049020 | enriched, WBPaper00065841
- unc-29 (Acetylcholine receptor subunit beta-type unc-29): enriched, WBPaper00065841 | uncertain, WBPaper00042229
- unc-36 (Voltage-dependent calcium channel unc-36): WBPaper00027747
- unc-42 (Homeobox protein unc-42): WBPaper00003555; WBPaper00049020; WBPaper00060123; 2 more | enriched, WBPaper00061340; WBPaper00065841
- unc-7 (Innexin;Innexin unc-7): WBPaper00034741 | enriched, WBPaper00061340
- unc-9 (Innexin;Innexin unc-9): WBPaper00034741
- vab-8 (Kinesin-like protein vab-8): WBPaper00003058 | enriched, WBPaper00061340; WBPaper00065841
- zfh-2 (Zinc Finger and Homeobox;Zinc finger homeobox protein 4;Zinc finger protein): WBPaper00060123 | enriched, WBPaper00061340; WBPaper00065841

Genes expressed here: WBPaper00060123 (12):
- ceh-100 (Homeobox domain-containing protein)
- ceh-21 (Homeobox protein ceh-21)
- ceh-30 (Homeobox protein ceh-30)
- ceh-38 (Homeobox protein ceh-38;One cut domain family member)
- ceh-39 (Homeobox protein ceh-39)
- ceh-41 (Homeobox domain-containing protein)
- ceh-44 (Homeobox protein cut-like ceh-44)
- ceh-58 (Homeobox domain-containing protein)
- ceh-74 (Homeobox domain-containing protein)
- ceh-82 (Homeobox domain-containing protein)
- ceh-88 (Homeobox domain-containing protein)
- zag-1 (Zinc finger E-box-binding homeobox protein zag-1)

Genes expressed here: enriched, WBPaper00061340 (257):
Y47D3A.20, aat-3, C50D2.2, cccp-1, ntr-2, ZC487.1, nmtn-1, prmn-1, egl-30, tsp-20, twk-13, Y57G11C.22, Y47D3A.13, Y71G12B.18, C50E3.6, cank-26, zhp-3, plx-2, nsf-1, soem-1, pdfr-1, F45E1.1, Y17G7B.22, atgp-1, sol-2,
par-3, srw-43, fbxb-38, ZC239.16, F29C6.1, Y71G12B.23, C27B7.9, madd-4, H01G02.3, jnk-1, cpg-4, F23A7.1, nlf-1, C09B8.8, tam-1, tppp-1, kpc-1, oops-1, eva-1, T10B5.4, zchc-1A, his-37, vab-23, ptrg-1, Y51H4A.1,
dyb-1, C25F9.11, unc-41, T07F8.1, C15C8.5, C25E10.5, H10D18.1, K10G9.2, col-91, smvt-1, F38B2.4, pfn-1, Y54G2A.26, H11E01.3, igcm-4, syd-1, saeg-1, egl-21, R09A8.9, vps-37, ZK673.11, gogo-1, heri-1, C54D10.5, K01F9.2,
rpb-9, ins-13, F46H5.3, mgl-1, T24C2.5, F15G9.1, F36H1.11, unc-76, fbxa-141, fbxb-14, gpc-2, Y34D9A.8, nhx-5, fox-1, W04G5.8, golg-4, F14B6.2, vhp-1, kxd-1, B0041.11, Y47H9B.2, ntfc-1, F11C1.7, lury-1, acc-1,
ule-2, unc-24, acd-3, glb-2, ZC581.10, C05C12.1, C47D12.5, pkc-1, T04F8.9, msra-1, ZK287.1, cdh-9, abhd-11.1, lron-13, ser-6, F58H1.5, eat-16, ccdc-149, C24H10.2, mnm-2, bkip-1, gpb-1, W01F3.2, nssp-84, hil-7,
mrpl-45, arrd-25, toca-1, C03B1.6, ZC581.3, his-41, tyr-1, Y106G6G.2, argk-1, ceh-5, rpm-1, R10D12.8, slo-2, ZK742.6, pod-1, mdl-1, F43G6.4, C31H1.1, C35C5.10, Y54G11A.14, Y44E3A.1, acp-7, hst-3.2, gpr-158, Y73F8A.5,
fmi-1, lfi-1, lad-2, casy-1, sbt-1, ctbp-1, mab-20, T08B1.4, nhx-2, F10E7.9, F32D1.3, glb-33, T28D6.4, F54E4.3, fbxa-167, tsp-14, F15H10.7, rig-1, unc-38, ben-1, C42D4.18, lmtr-2, klp-3, tspo-1, jkk-1,
lin-2, F30A10.3, unc-69, ftt-2, C18D1.2, F56F10.2, unc-6, dmsr-8, ncs-2, gsa-1, ZC449.4, ric-19, R02F2.1, apm-3, lim-9, ZK1010.10, ric-4, ZC443.4, clip-1, C55C3.8, oxy-5, Y54E10BL.3, lrp-2, E02A10.3, lron-3,
Y14H12A.1, aps-2, C13F10.1, F08F8.6, F16F9.1, rig-5, hbl-1, C15H9.3, pmk-2, apl-1, lin-10, C32B5.13, H10E21.5, F13E9.11, F28F9.2, hlh-13, tbc-7, nlp-57, cdk-5, F07A5.4, str-102, R02F2.8, F39B2.3, tyra-2, F59A1.11,
C14B1.3, unc-115, math-15, calf-1, cdh-8, F28E10.1, C03A3.1, catp-5, B0563.6, lntl-1, C54E10.6, attf-4, ZC443.2, rbf-1, rab-19, fkb-8, F33A8.7, cfz-2, mkk-4, sor-1, F52B10.3, fbxa-54, max-1, M163.11, ZC443.3,
pigx-1, pbo-5, R10E4.6, stn-1, tent-5, cpr-4, parg-2

Genes expressed here: enriched, WBPaper00061340; WBPaper00065841 (28):
- lgc-47 (Ligand-gated ion channel 50)
- C29H12.6 (uncharacterized protein)
- jip-1 (JNK-interacting protein 1;PID domain-containing protein)
- nssp-23 (uncharacterized protein)
- svop-1 (Putative transporter svop-1)
- sng-1 (Synaptogyrin homolog 1)
- acr-2 (Acetylcholine receptor subunit beta-type acr-2)
- C06E4.2 (uncharacterized protein)
- glb-32 (Globin domain-containing protein)
- unc-10 (Rab-3-interacting molecule unc-10)
- acr-12 (AcetylCholine Receptor)
- R12G8.1 (Phorbol-ester/DAG-type domain-containing protein)
- nssp-30 (AAI domain-containing protein)
- mnr-1 (Menorin)
- F32B5.2 (Glycoprotein)
- ppk-2 (1-phosphatidylinositol-5-phosphate 4-kinase)
- rabi-1 (GDP/GTP exchange factor Sec2 N-terminal domain-containing protein)
- ugt-50 (Putative UDP-glucuronosyltransferase ugt-50;UDP-glucuronosyltransferase;glucuronosyltransferase)
- cla-1 (Protein clarinet)
- unc-75 (RRM domain-containing protein)
- hot-1 (Homolog of Odr-2 (Two))
- pcdr-1 (Melatonin receptor pdcr-1)
- C31H5.5 (uncharacterized protein)
- gar-2 (G-protein coupled receptors family 1 profile domain-containing protein;Muscarinic acetylcholine receptor gar-2)
- hum-5 (Unconventional myosin-Id)
- F46B6.2 (uncharacterized protein)
- uig-1 (PH domain-containing protein;Protein vav)
- ltah-1.2 (Peptidase M1 leukotriene A4 hydrolase/aminopeptidase C-terminal domain-containing protein)

Genes expressed here: enriched, WBPaper00065841 (284):
R02E12.4, F29B9.12, flp-14, npr-5, irk-3, ZK849.1, srab-4, clec-265, dmsr-4, seb-3, feh-1, btbz-2, sup-9, glb-18, sue-1, ddo-3, C39F7.1, acs-19, mks-1, try-4, R12B2.8, rabr-1, spe-9, sprr-1, upp-1,
lge-1, C03H5.4, lido-11, mcp-1, acsd-1, daf-37, Y66D12A.24, twk-35, msa-1, iglr-1, nlp-18, F26E4.3, clec-193, his-70, shw-3, C03B1.2, acs-1, unc-104, K01A11.1, zmp-6, cle-1, ctn-1, F26G1.1, unc-64, Y53F4B.12,
Y76B12C.9, nlp-53, ZK265.7, prhg-1, nlp-59, Y53F4B.14, cah-2, dlc-2, pigc-1, glna-2, twk-12, R05D7.3, gplb-1, W04C9.8, ceh-17, C16B8.4, M02F4.9, ZK721.3, CC8.2, K09F6.13, ccb-2, nmur-1, frm-5.1, F38G1.3, srh-24,
R04B3.3, Y34B4A.10, twk-49, frpr-8, F16B3.3, H03E18.2, T10D4.15, srg-51, K02E10.5, Y54G2A.21, dop-3, rrc-1, kvs-2, C50C3.12, Y46H3C.6, unc-31, M02F4.1, slo-1, col-163, unc-47, W01B11.1, lgc-56, rskd-1, del-1, C44H4.6,
R10D12.10, F17E9.19, lev-8, F54B3.2, cdka-1, ksr-2, K07D4.5, trp-1, hpo-38, C04E6.12, mig-1, lido-9, twk-2, F32B4.5, cah-6, W05E10.5, twk-40, unc-77, Y44A6D.7, K09F6.9, nssp-53, maf-1, T06F4.1, Y41D4B.24, npr-4,
npr-13, prk-1, cerk-1, zig-2, col-108, mrck-1, Y48C3A.5, twk-26, glt-1, ZK721.4, F55D12.5, clh-2, C50C3.5, F41H8.1, C01G5.25, D2085.7, mgl-2, ser-3, Y73B6BL.14, sem-4, B0198.3, npr-21, lron-5, C05D9.7, set-11,
Y73B6BL.270, K10C9.1, F15B9.8, lec-2, npr-12, twk-29, cfi-1, M03F8.6, K09F6.10, W05H12.1, best-26, cpx-1, zig-8, lgc-53, K01A6.6, W09G12.9, zig-5, D1081.4, mfsd-6, ZC13.10, unc-58, clp-4, C48B6.9, spe-47, nra-1,
rol-8, exp-1, nep-2, arrd-26, Y43D4A.5, aqp-7, nssp-35, T11F9.1, lgc-37, F19C6.3, C45G9.8, arrd-6, snn-1, lgc-38, T01C1.4, lido-8, Y82E9BL.12, dhrr-1, marc-4, npr-25, atic-1, C49G7.12, Y39A3CL.8, pdf-1, K09F6.15,
pgp-2, acc-4, Y73B6BL.288, Y47D3A.34, F59F5.5, slc-17.5, enu-3.1, nlp-15, npr-32, sup-1, F31D4.5, trp-2, oig-5, nssp-15, ncs-3, T27E4.1, C17H12.10, frpr-17, comt-3, nhr-275, F58A6.2, C04E6.5, pxn-1, F36G3.3, gopc-1,
mig-39, F22B7.1, T03G11.10, Y52B11A.4, ador-1, C01C4.2, gmeb-2, nhr-112, sphr-1, F53F8.6, R02E12.12, F40A3.4, magu-3, F55C12.4, npr-35, F20A1.2, tkr-3, twk-43, odr-2, chaf-1, dyrb-1, flp-18, cha-1, F13C5.5, fbxa-125,
ZK1073.2, flp-21, K09F6.6, glb-10, nanp-1, T19C4.5, K09F6.14, R13D11.4, lido-12, Y41C4A.17, zyx-1, ZK1236.12, ugt-65, W05G11.8, lgc-46, ttr-30, gei-18, flp-9, mfsd-8.5, syx-3, F09B9.5, H43I07.4, F11C1.4, cutl-26, T24F1.4,
nlp-9, nssp-40, K08D9.4, fbxa-93, Y51H7BR.8, K09H11.6, C18E3.3, K03A1.4, nssp-33

Identifier: WBbt:0004981
Parent terms: is a lateral ganglion left neuron; is a SIB; is a head neuron
